Regulator (lncRNA or gene): PRDM16-DT (PRDM16 divergent transcript)
Species: Homo sapiens
Database: LncTarD

Positively regulated targets (2):
- CDKN2A (cyclin dependent kinase inhibitor 2A): Gastric cancer, cell proliferation(-);cell cycle(-); PMID 26334618
- CDKN2B (cyclin dependent kinase inhibitor 2B): Gastric cancer, cell proliferation(-);prognosis(-); PMID 26334618

Negatively regulated targets (1):
- PIK3CA (phosphatidylinositol-4,5-bisphosphate 3-kinase catalytic subunit alpha): Papillary thyroid carcinoma, cell proliferation(+);cell migration(+);apoptosis process(-);cell growth(+); PMID 31262968
